Organism: Mus musculus
Source: miEAA, miRWalk GO mature

microRNAs (7):
- mmu-miR-324-3p
- mmu-miR-34b-5p
- mmu-miR-425-5p
- mmu-miR-190a-5p
- mmu-miR-24-3p
- mmu-miR-7b-5p
- mmu-miR-340-5p

microRNA set: GO0005247 voltage gated chloride channel activity
